gastrointestinal adenoma
Mus musculus, Alliance of Genome Resources disease annotations

Identifier: DOID:4147
Synonyms: GI adenoma
Parent terms: is a gastrointestinal system benign neoplasm; is a adenoma
Evidence codes: IEA electronic annotation

Associated genes (2):
- Apc (APC, WNT signaling pathway regulator): implicated via orthology, IEA based on Apc (Dme), Apc2 (Dme)
- Apc2 (APC regulator of WNT signaling pathway 2): implicated via orthology, IEA based on Apc (Dme), Apc2 (Dme)
